# cerebellum vermis

Organism: Mus musculus
Source: Alliance of Genome Resources curated wild-type expression
Aspect: anatomical structure

Genes expressed here (11):
- Plagl1 (pleiomorphic adenoma gene-like 1): (TS28, immunohistochemistry) PMID:21592321
- Fgf7 (fibroblast growth factor 7): (TS28, RNA in situ) PMID:19544582
- Mirlet7d (microRNA let7d): (TS27, RNA in situ) PMID:31653921
- Calb1 (calbindin 1): (TS27, immunohistochemistry) PMID:17436294; (TS28, immunohistochemistry) PMID:18687884
- Six3 (sine oculis-related homeobox 3): (TS27, RNA in situ) PMID:15973738
- Fgf3 (fibroblast growth factor 3): (TS27, RNA in situ) PMID:19544582
- Nav2 (neuron navigator 2): (TS28, RNA in situ) PMID:32081718
- Lmx1a (LIM homeobox transcription factor 1 alpha): (TS27, immunohistochemistry) PMID:20498066
- Foxp2 (forkhead box P2): (TS27, immunohistochemistry) PMID:21935935; (TS28, immunohistochemistry) PMID:21935935
- Plcb4 (phospholipase C, beta 4): (TS27, immunohistochemistry) PMID:17436294
- Fez1 (fasciculation and elongation protein zeta 1): (TS28, western) PMID:18647754

Further genes annotated to more specific terms (26):
Acp2, Aldoc, Bmp4, Ccnd1, Cdkn1b, Cntn1, Efnb1, Efnb2, Efnb3, Epha3, Epha4, Epha5, Epha7, Etv4, Etv5, Fgf10, Fgf18, Fgf5, Fgf6, Fgf8, Nrgn, Pcdh10, Rbfox3, Shh, Sst,
Yap1

Identifier: EMAPA:35214
Parent terms: part of cerebellum
Child terms with annotated genes: cerebellum vermis lobule (32); cerebellum anterior vermis (1); cerebellum posterior vermis (1)
